# increased cardiac jelly amount

Organism: Mus musculus
Source: Mouse Genome Informatics, Mammalian Phenotype annotations of single-gene genotypes

increase in the amount of the gelatinous non-cellular material present between the endothelial lining and the myocardial layer of the developing heart

Genes whose perturbation gives this phenotype (2):
- Cert1 (ceramide transporter 1): Cert1<Gt(RRF047)Byg>/Cert1<Gt(RRF047)Byg> PMID:19139267
- Chd4 (chromodomain helicase DNA binding protein 4): Chd4<em1Flc>/Chd4<em1Flc> PMID:37254794

Identifier: MP:0031594
Synonyms: expanded cardiac jelly
Parent terms: is a abnormal cardiac jelly morphology
